# mRNA 3'-UTR binding (GO:0003730)

Organism: Homo sapiens
Source: miEAA, GO Annotations indirect mature

microRNAs (1516):
hsa-let-7a-3p hsa-let-7a-5p hsa-let-7b-3p hsa-let-7b-5p hsa-let-7c-3p hsa-let-7c-5p hsa-let-7d-3p hsa-let-7d-5p hsa-let-7e-5p hsa-let-7f-1-3p hsa-let-7f-2-3p hsa-let-7f-5p hsa-let-7g-5p hsa-let-7i-5p hsa-miR-1-3p hsa-miR-1-5p hsa-miR-100-5p hsa-miR-101-3p hsa-miR-103a-3p hsa-miR-106a-3p hsa-miR-106a-5p hsa-miR-106b-5p hsa-miR-107 hsa-miR-10a-5p hsa-miR-10b-3p
hsa-miR-10b-5p hsa-miR-1183 hsa-miR-1185-1-3p hsa-miR-1185-2-3p hsa-miR-1199-5p hsa-miR-1206 hsa-miR-1207-5p hsa-miR-122-5p hsa-miR-1224-3p hsa-miR-1225-3p hsa-miR-1226-3p hsa-miR-1226-5p hsa-miR-1227-3p hsa-miR-1227-5p hsa-miR-1228-3p hsa-miR-1229-3p hsa-miR-122b-3p hsa-miR-122b-5p hsa-miR-1231 hsa-miR-1233-5p hsa-miR-1236-3p hsa-miR-1237-3p hsa-miR-1237-5p hsa-miR-1238-3p hsa-miR-124-3p
hsa-miR-124-5p hsa-miR-1243 hsa-miR-1245b-3p hsa-miR-1245b-5p hsa-miR-1247-3p hsa-miR-1248 hsa-miR-1249-3p hsa-miR-1249-5p hsa-miR-1250-3p hsa-miR-1252-3p hsa-miR-1252-5p hsa-miR-1256 hsa-miR-1257 hsa-miR-125a-3p hsa-miR-125a-5p hsa-miR-125b-1-3p hsa-miR-125b-2-3p hsa-miR-125b-5p hsa-miR-1260a hsa-miR-1260b hsa-miR-1261 hsa-miR-1262 hsa-miR-1264 hsa-miR-1266-3p hsa-miR-1267
hsa-miR-1270 hsa-miR-1271-3p hsa-miR-1273h-5p hsa-miR-1275 hsa-miR-1276 hsa-miR-1277-3p hsa-miR-1277-5p hsa-miR-1278 hsa-miR-128-1-5p hsa-miR-128-2-5p hsa-miR-128-3p hsa-miR-1281 hsa-miR-1283 hsa-miR-1285-3p hsa-miR-129-1-3p hsa-miR-129-2-3p hsa-miR-129-5p hsa-miR-1293 hsa-miR-1294 hsa-miR-1295a hsa-miR-1295b-3p hsa-miR-1295b-5p hsa-miR-1296-3p hsa-miR-1296-5p hsa-miR-1298-3p
hsa-miR-1298-5p hsa-miR-1299 hsa-miR-1301-3p hsa-miR-1301-5p hsa-miR-1302 hsa-miR-1303 hsa-miR-1305 hsa-miR-1307-3p hsa-miR-130a-3p hsa-miR-130a-5p hsa-miR-130b-3p hsa-miR-130b-5p hsa-miR-132-3p hsa-miR-1323 hsa-miR-1324 hsa-miR-133a-3p hsa-miR-133a-5p hsa-miR-133b hsa-miR-134-5p hsa-miR-1343-3p hsa-miR-1343-5p hsa-miR-136-3p hsa-miR-138-5p hsa-miR-139-3p hsa-miR-139-5p
hsa-miR-140-3p hsa-miR-140-5p hsa-miR-141-3p hsa-miR-142-3p hsa-miR-142-5p hsa-miR-143-3p hsa-miR-143-5p hsa-miR-144-3p hsa-miR-145-5p hsa-miR-1468-3p hsa-miR-146a-5p hsa-miR-146b-3p hsa-miR-146b-5p hsa-miR-148a-3p hsa-miR-148a-5p hsa-miR-148b-3p hsa-miR-149-3p hsa-miR-149-5p hsa-miR-150-3p hsa-miR-150-5p hsa-miR-151a-3p hsa-miR-151a-5p hsa-miR-152-3p hsa-miR-153-3p hsa-miR-153-5p
hsa-miR-1537-5p hsa-miR-1538 hsa-miR-1539 hsa-miR-155-3p hsa-miR-155-5p hsa-miR-1587 hsa-miR-15a-5p hsa-miR-15b-5p hsa-miR-16-1-3p hsa-miR-16-2-3p hsa-miR-16-5p hsa-miR-17-3p hsa-miR-17-5p hsa-miR-181a-5p hsa-miR-181b-5p hsa-miR-181c-5p hsa-miR-181d-5p hsa-miR-182-5p hsa-miR-1827 hsa-miR-183-3p hsa-miR-183-5p hsa-miR-185-3p hsa-miR-185-5p hsa-miR-186-5p hsa-miR-187-5p
hsa-miR-188-3p hsa-miR-18a-3p hsa-miR-18a-5p hsa-miR-18b-5p hsa-miR-1908-5p hsa-miR-1909-3p hsa-miR-190a-3p hsa-miR-191-3p hsa-miR-191-5p hsa-miR-1910-3p hsa-miR-1912-3p hsa-miR-1914-3p hsa-miR-1914-5p hsa-miR-1915-3p hsa-miR-192-3p hsa-miR-192-5p hsa-miR-193a-3p hsa-miR-193a-5p hsa-miR-193b-3p hsa-miR-193b-5p hsa-miR-194-3p hsa-miR-194-5p hsa-miR-195-3p hsa-miR-195-5p hsa-miR-196a-5p
hsa-miR-196b-5p hsa-miR-197-3p hsa-miR-1972 hsa-miR-1976 hsa-miR-198 hsa-miR-19a-3p hsa-miR-19a-5p hsa-miR-19b-1-5p hsa-miR-19b-2-5p hsa-miR-19b-3p hsa-miR-200a-3p hsa-miR-200a-5p hsa-miR-200b-3p hsa-miR-200b-5p hsa-miR-200c-3p hsa-miR-202-3p hsa-miR-202-5p hsa-miR-203a-3p hsa-miR-203b-3p hsa-miR-204-3p hsa-miR-204-5p hsa-miR-205-5p hsa-miR-2053 hsa-miR-2054 hsa-miR-208a-3p
hsa-miR-208b-3p hsa-miR-20a-3p hsa-miR-20a-5p hsa-miR-20b-3p hsa-miR-20b-5p hsa-miR-21-3p hsa-miR-21-5p hsa-miR-210-3p hsa-miR-210-5p hsa-miR-211-3p hsa-miR-211-5p hsa-miR-2110 hsa-miR-2113 hsa-miR-2114-3p hsa-miR-2115-3p hsa-miR-2115-5p hsa-miR-2117 hsa-miR-212-3p hsa-miR-212-5p hsa-miR-214-3p hsa-miR-214-5p hsa-miR-215-5p hsa-miR-216a-3p hsa-miR-216b-5p hsa-miR-217-5p
hsa-miR-218-2-3p hsa-miR-218-5p hsa-miR-219a-1-3p hsa-miR-219a-5p hsa-miR-219b-3p hsa-miR-22-3p hsa-miR-221-3p hsa-miR-221-5p hsa-miR-222-3p hsa-miR-223-3p hsa-miR-224-3p hsa-miR-224-5p hsa-miR-2277-3p hsa-miR-2355-3p hsa-miR-2355-5p hsa-miR-23a-3p hsa-miR-23a-5p hsa-miR-23b-3p hsa-miR-23b-5p hsa-miR-23c hsa-miR-24-1-5p hsa-miR-24-2-5p hsa-miR-24-3p hsa-miR-2467-3p hsa-miR-25-3p
hsa-miR-25-5p hsa-miR-2681-5p hsa-miR-2682-3p hsa-miR-26a-1-3p hsa-miR-26a-2-3p hsa-miR-26a-5p hsa-miR-26b-5p hsa-miR-27a-3p hsa-miR-27a-5p hsa-miR-27b-3p hsa-miR-28-3p hsa-miR-28-5p hsa-miR-2861 hsa-miR-296-3p hsa-miR-296-5p hsa-miR-298 hsa-miR-29a-3p hsa-miR-29a-5p hsa-miR-29b-3p hsa-miR-29c-5p hsa-miR-300 hsa-miR-301a-3p hsa-miR-301b-3p hsa-miR-302a-3p hsa-miR-302a-5p
hsa-miR-302b-3p hsa-miR-302c-3p hsa-miR-302c-5p hsa-miR-302d-3p hsa-miR-302e hsa-miR-302f hsa-miR-3064-3p hsa-miR-3065-3p hsa-miR-3065-5p hsa-miR-3074-5p hsa-miR-30a-3p hsa-miR-30a-5p hsa-miR-30b-3p hsa-miR-30b-5p hsa-miR-30c-1-3p hsa-miR-30c-2-3p hsa-miR-30c-5p hsa-miR-30d-3p hsa-miR-30d-5p hsa-miR-30e-3p hsa-miR-30e-5p hsa-miR-31-3p hsa-miR-31-5p hsa-miR-3116 hsa-miR-3121-3p
hsa-miR-3122 hsa-miR-3123 hsa-miR-3124-3p hsa-miR-3125 hsa-miR-3126-5p hsa-miR-3127-3p hsa-miR-3128 hsa-miR-3133 hsa-miR-3135b hsa-miR-3137 hsa-miR-3139 hsa-miR-3142 hsa-miR-3143 hsa-miR-3144-5p hsa-miR-3148 hsa-miR-3149 hsa-miR-3150a-3p hsa-miR-3150b-3p hsa-miR-3151-5p hsa-miR-3154 hsa-miR-3156-5p hsa-miR-3157-5p hsa-miR-3158-5p hsa-miR-3160-3p hsa-miR-3163
hsa-miR-3165 hsa-miR-3166 hsa-miR-3168 hsa-miR-3170 hsa-miR-3173-5p hsa-miR-3174 hsa-miR-3175 hsa-miR-3176 hsa-miR-3177-5p hsa-miR-3178 hsa-miR-3179 hsa-miR-3180 hsa-miR-3180-3p hsa-miR-3180-5p hsa-miR-3182 hsa-miR-3183 hsa-miR-3184-5p hsa-miR-3185 hsa-miR-3187-3p hsa-miR-3187-5p hsa-miR-3189-3p hsa-miR-3190-3p hsa-miR-3190-5p hsa-miR-3191-3p hsa-miR-3191-5p
hsa-miR-3192-3p hsa-miR-3192-5p hsa-miR-3193 hsa-miR-3194-3p hsa-miR-3194-5p hsa-miR-3196 hsa-miR-3199 hsa-miR-32-3p hsa-miR-32-5p hsa-miR-3200-3p hsa-miR-3200-5p hsa-miR-3201 hsa-miR-3202 hsa-miR-320a-3p hsa-miR-320e hsa-miR-323b-3p hsa-miR-323b-5p hsa-miR-324-3p hsa-miR-324-5p hsa-miR-325 hsa-miR-326 hsa-miR-328-3p hsa-miR-328-5p hsa-miR-329-3p hsa-miR-329-5p
hsa-miR-330-3p hsa-miR-330-5p hsa-miR-331-3p hsa-miR-331-5p hsa-miR-335-3p hsa-miR-335-5p hsa-miR-337-3p hsa-miR-338-3p hsa-miR-338-5p hsa-miR-339-5p hsa-miR-33a-3p hsa-miR-33a-5p hsa-miR-33b-5p hsa-miR-340-5p hsa-miR-342-3p hsa-miR-342-5p hsa-miR-345-3p hsa-miR-34a-3p hsa-miR-34a-5p hsa-miR-34c-5p hsa-miR-3529-3p hsa-miR-3606-3p hsa-miR-3606-5p hsa-miR-3609 hsa-miR-361-5p
hsa-miR-3611 hsa-miR-3612 hsa-miR-3613-3p hsa-miR-3613-5p hsa-miR-3616-3p hsa-miR-3616-5p hsa-miR-3617-3p hsa-miR-3618 hsa-miR-3619-5p hsa-miR-362-3p hsa-miR-3620-5p hsa-miR-3622b-5p hsa-miR-363-3p hsa-miR-363-5p hsa-miR-3646 hsa-miR-3652 hsa-miR-3654 hsa-miR-3658 hsa-miR-365a-5p hsa-miR-365b-5p hsa-miR-3661 hsa-miR-3662 hsa-miR-3664-3p hsa-miR-3666 hsa-miR-3667-3p
hsa-miR-3668 hsa-miR-367-3p hsa-miR-367-5p hsa-miR-3672 hsa-miR-3674 hsa-miR-3675-3p hsa-miR-3675-5p hsa-miR-3677-5p hsa-miR-3678-3p hsa-miR-3679-3p hsa-miR-3680-3p hsa-miR-3681-3p hsa-miR-3681-5p hsa-miR-3684 hsa-miR-3686 hsa-miR-3688-5p hsa-miR-3689a-3p hsa-miR-3689a-5p hsa-miR-3689b-3p hsa-miR-3689b-5p hsa-miR-3689c hsa-miR-3689d hsa-miR-3689e hsa-miR-3689f hsa-miR-369-3p
hsa-miR-3690 hsa-miR-3691-3p hsa-miR-3692-3p hsa-miR-3692-5p hsa-miR-370-5p hsa-miR-3714 hsa-miR-371a-5p hsa-miR-371b-5p hsa-miR-372-3p hsa-miR-372-5p hsa-miR-373-3p hsa-miR-373-5p hsa-miR-374a-3p hsa-miR-374a-5p hsa-miR-374b-3p hsa-miR-374b-5p hsa-miR-374c-5p hsa-miR-375-3p hsa-miR-376a-2-5p hsa-miR-376b-5p hsa-miR-376c-3p hsa-miR-376c-5p hsa-miR-377-3p hsa-miR-377-5p hsa-miR-378a-3p
hsa-miR-378c hsa-miR-378g hsa-miR-378j hsa-miR-379-3p hsa-miR-380-5p hsa-miR-382-3p hsa-miR-383-3p hsa-miR-383-5p hsa-miR-3908 hsa-miR-3909 hsa-miR-3912-5p hsa-miR-3913-5p hsa-miR-3916 hsa-miR-3918 hsa-miR-3919 hsa-miR-3920 hsa-miR-3922-3p hsa-miR-3922-5p hsa-miR-3924 hsa-miR-3925-5p hsa-miR-3926 hsa-miR-3927-3p hsa-miR-3929 hsa-miR-3934-5p hsa-miR-3935
hsa-miR-3937 hsa-miR-3941 hsa-miR-3942-3p hsa-miR-3942-5p hsa-miR-3944-5p hsa-miR-3945 hsa-miR-3973 hsa-miR-3975 hsa-miR-3976 hsa-miR-3978 hsa-miR-409-3p hsa-miR-409-5p hsa-miR-410-3p hsa-miR-410-5p hsa-miR-411-3p hsa-miR-411-5p hsa-miR-412-3p hsa-miR-422a hsa-miR-423-3p hsa-miR-423-5p hsa-miR-424-5p hsa-miR-425-5p hsa-miR-4252 hsa-miR-4253 hsa-miR-4254
hsa-miR-4255 hsa-miR-4257 hsa-miR-4258 hsa-miR-4259 hsa-miR-4260 hsa-miR-4261 hsa-miR-4265 hsa-miR-4268 hsa-miR-4270 hsa-miR-4271 hsa-miR-4272 hsa-miR-4275 hsa-miR-4276 hsa-miR-4277 hsa-miR-4278 hsa-miR-4279 hsa-miR-4282 hsa-miR-4283 hsa-miR-4284 hsa-miR-4285 hsa-miR-4286 hsa-miR-4287 hsa-miR-4289 hsa-miR-429 hsa-miR-4290
hsa-miR-4291 hsa-miR-4292 hsa-miR-4295 hsa-miR-4296 hsa-miR-4298 hsa-miR-4302 hsa-miR-4303 hsa-miR-4305 hsa-miR-4306 hsa-miR-4307 hsa-miR-4308 hsa-miR-4310 hsa-miR-4311 hsa-miR-4312 hsa-miR-4314 hsa-miR-4318 hsa-miR-4319 hsa-miR-432-3p hsa-miR-432-5p hsa-miR-4322 hsa-miR-4324 hsa-miR-4325 hsa-miR-4328 hsa-miR-433-3p hsa-miR-4330
hsa-miR-4421 hsa-miR-4422 hsa-miR-4423-5p hsa-miR-4428 hsa-miR-4430 hsa-miR-4432 hsa-miR-4433a-3p hsa-miR-4433a-5p hsa-miR-4433b-5p hsa-miR-4434 hsa-miR-4435 hsa-miR-4436b-3p hsa-miR-4441 hsa-miR-4443 hsa-miR-4445-5p hsa-miR-4446-3p hsa-miR-4446-5p hsa-miR-4447 hsa-miR-4448 hsa-miR-4452 hsa-miR-4453 hsa-miR-4457 hsa-miR-4458 hsa-miR-4462 hsa-miR-4463
hsa-miR-4464 hsa-miR-4469 hsa-miR-4471 hsa-miR-4472 hsa-miR-4474-3p hsa-miR-4476 hsa-miR-4477a hsa-miR-4478 hsa-miR-448 hsa-miR-4480 hsa-miR-4483 hsa-miR-4484 hsa-miR-4485-5p hsa-miR-4486 hsa-miR-4487 hsa-miR-4488 hsa-miR-4490 hsa-miR-4492 hsa-miR-4494 hsa-miR-4495 hsa-miR-4496 hsa-miR-4498 hsa-miR-4499 hsa-miR-449a hsa-miR-449b-5p
hsa-miR-449c-3p hsa-miR-4500 hsa-miR-4501 hsa-miR-4504 hsa-miR-4505 hsa-miR-450a-1-3p hsa-miR-450b-5p hsa-miR-4510 hsa-miR-4511 hsa-miR-4516 hsa-miR-4517 hsa-miR-451b hsa-miR-4520-3p hsa-miR-4521 hsa-miR-4524a-3p hsa-miR-4524b-3p hsa-miR-4525 hsa-miR-4528 hsa-miR-4531 hsa-miR-4533 hsa-miR-4534 hsa-miR-4535 hsa-miR-4536-3p hsa-miR-4537 hsa-miR-4538
hsa-miR-4539 hsa-miR-454-3p hsa-miR-454-5p hsa-miR-455-3p hsa-miR-455-5p hsa-miR-4632-5p hsa-miR-4633-5p hsa-miR-4635 hsa-miR-4638-3p hsa-miR-4639-3p hsa-miR-4639-5p hsa-miR-4641 hsa-miR-4642 hsa-miR-4643 hsa-miR-4644 hsa-miR-4645-3p hsa-miR-4646-3p hsa-miR-4646-5p hsa-miR-4648 hsa-miR-4649-3p hsa-miR-4649-5p hsa-miR-4650-3p hsa-miR-4650-5p hsa-miR-4651 hsa-miR-4652-5p
hsa-miR-4654 hsa-miR-4656 hsa-miR-4659a-3p hsa-miR-4659a-5p hsa-miR-4659b-3p hsa-miR-4659b-5p hsa-miR-466 hsa-miR-4661-3p hsa-miR-4661-5p hsa-miR-4662a-5p hsa-miR-4663 hsa-miR-4664-5p hsa-miR-4665-5p hsa-miR-4667-5p hsa-miR-4668-3p hsa-miR-4670-3p hsa-miR-4675 hsa-miR-4676-5p hsa-miR-4680-5p hsa-miR-4682 hsa-miR-4683 hsa-miR-4684-5p hsa-miR-4685-3p hsa-miR-4685-5p hsa-miR-4687-5p
hsa-miR-4690-3p hsa-miR-4693-5p hsa-miR-4694-3p hsa-miR-4695-5p hsa-miR-4696 hsa-miR-4697-3p hsa-miR-4697-5p hsa-miR-4698 hsa-miR-4699-3p hsa-miR-4699-5p hsa-miR-4700-5p hsa-miR-4701-3p hsa-miR-4701-5p hsa-miR-4703-3p hsa-miR-4703-5p hsa-miR-4704-3p hsa-miR-4704-5p hsa-miR-4705 hsa-miR-4707-3p hsa-miR-4708-3p hsa-miR-4708-5p hsa-miR-4709-3p hsa-miR-4711-3p hsa-miR-4712-3p hsa-miR-4715-3p
hsa-miR-4715-5p hsa-miR-4716-3p hsa-miR-4716-5p hsa-miR-4717-3p hsa-miR-4718 hsa-miR-4719 hsa-miR-4720-3p hsa-miR-4720-5p hsa-miR-4722-3p hsa-miR-4722-5p hsa-miR-4723-3p hsa-miR-4723-5p hsa-miR-4724-5p hsa-miR-4725-3p hsa-miR-4726-3p hsa-miR-4727-5p hsa-miR-4728-3p hsa-miR-4728-5p hsa-miR-4731-3p hsa-miR-4732-3p hsa-miR-4732-5p hsa-miR-4733-3p hsa-miR-4736 hsa-miR-4738-3p hsa-miR-4741
hsa-miR-4742-3p hsa-miR-4745-3p hsa-miR-4747-5p hsa-miR-4748 hsa-miR-4750-5p hsa-miR-4751 hsa-miR-4753-3p hsa-miR-4753-5p hsa-miR-4755-3p hsa-miR-4755-5p hsa-miR-4756-3p hsa-miR-4757-5p hsa-miR-4761-3p hsa-miR-4761-5p hsa-miR-4762-3p hsa-miR-4762-5p hsa-miR-4763-3p hsa-miR-4763-5p hsa-miR-4764-3p hsa-miR-4765 hsa-miR-4766-3p hsa-miR-4766-5p hsa-miR-4768-3p hsa-miR-4768-5p hsa-miR-4769-3p
hsa-miR-4769-5p hsa-miR-4770 hsa-miR-4773 hsa-miR-4774-5p hsa-miR-4776-3p hsa-miR-4776-5p hsa-miR-4777-5p hsa-miR-4778-3p hsa-miR-4781-3p hsa-miR-4782-3p hsa-miR-4782-5p hsa-miR-4784 hsa-miR-4786-3p hsa-miR-4789-3p hsa-miR-4789-5p hsa-miR-4790-3p hsa-miR-4791 hsa-miR-4793-3p hsa-miR-4793-5p hsa-miR-4794 hsa-miR-4795-3p hsa-miR-4795-5p hsa-miR-4796-3p hsa-miR-4799-3p hsa-miR-4799-5p
hsa-miR-4801 hsa-miR-4802-3p hsa-miR-4802-5p hsa-miR-4803 hsa-miR-4804-3p hsa-miR-483-5p hsa-miR-484 hsa-miR-485-3p hsa-miR-485-5p hsa-miR-486-3p hsa-miR-487a-3p hsa-miR-487b-3p hsa-miR-488-5p hsa-miR-490-3p hsa-miR-491-3p hsa-miR-491-5p hsa-miR-493-3p hsa-miR-494-5p hsa-miR-495-3p hsa-miR-495-5p hsa-miR-497-5p hsa-miR-498-5p hsa-miR-4999-5p hsa-miR-499a-5p hsa-miR-5000-5p
hsa-miR-5001-5p hsa-miR-5003-3p hsa-miR-5003-5p hsa-miR-5004-3p hsa-miR-5006-3p hsa-miR-5007-3p hsa-miR-5008-3p hsa-miR-5008-5p hsa-miR-500a-3p hsa-miR-501-3p hsa-miR-501-5p hsa-miR-5010-3p hsa-miR-5010-5p hsa-miR-5011-3p hsa-miR-5011-5p hsa-miR-502-3p hsa-miR-503-5p hsa-miR-504-3p hsa-miR-504-5p hsa-miR-5047 hsa-miR-505-3p hsa-miR-505-5p hsa-miR-507 hsa-miR-508-3p hsa-miR-5090
hsa-miR-5093 hsa-miR-5094 hsa-miR-510-3p hsa-miR-510-5p hsa-miR-5100 hsa-miR-511-3p hsa-miR-512-5p hsa-miR-513a-3p hsa-miR-513a-5p hsa-miR-513b-3p hsa-miR-513b-5p hsa-miR-513c-3p hsa-miR-513c-5p hsa-miR-514b-5p hsa-miR-515-5p hsa-miR-516a-3p hsa-miR-516b-3p hsa-miR-516b-5p hsa-miR-517-5p hsa-miR-517a-3p hsa-miR-517b-3p hsa-miR-517c-3p hsa-miR-5186 hsa-miR-5189-5p hsa-miR-518c-3p
hsa-miR-518c-5p hsa-miR-518d-5p hsa-miR-518e-5p hsa-miR-518f-5p hsa-miR-5190 hsa-miR-5191 hsa-miR-5193 hsa-miR-5194 hsa-miR-5195-5p hsa-miR-5196-3p hsa-miR-5196-5p hsa-miR-5197-5p hsa-miR-519a-3p hsa-miR-519a-5p hsa-miR-519b-3p hsa-miR-519b-5p hsa-miR-519c-3p hsa-miR-519c-5p hsa-miR-519d-3p hsa-miR-519e-5p hsa-miR-520a-3p hsa-miR-520a-5p hsa-miR-520b-3p hsa-miR-520c-3p hsa-miR-520c-5p
hsa-miR-520d-3p hsa-miR-520d-5p hsa-miR-520e-3p hsa-miR-520f-3p hsa-miR-520g-3p hsa-miR-520h hsa-miR-521 hsa-miR-522-3p hsa-miR-522-5p hsa-miR-523-5p hsa-miR-524-3p hsa-miR-524-5p hsa-miR-525-3p hsa-miR-525-5p hsa-miR-526a-5p hsa-miR-526b-3p hsa-miR-526b-5p hsa-miR-532-5p hsa-miR-539-3p hsa-miR-539-5p hsa-miR-541-3p hsa-miR-541-5p hsa-miR-542-3p hsa-miR-542-5p hsa-miR-544a
hsa-miR-544b hsa-miR-545-3p hsa-miR-548a-3p hsa-miR-548a-5p hsa-miR-548aa hsa-miR-548ab hsa-miR-548ac hsa-miR-548ad-5p hsa-miR-548ae-3p hsa-miR-548ae-5p hsa-miR-548ag hsa-miR-548ah-3p hsa-miR-548ah-5p hsa-miR-548ai hsa-miR-548aj-3p hsa-miR-548aj-5p hsa-miR-548ak hsa-miR-548am-3p hsa-miR-548am-5p hsa-miR-548an hsa-miR-548ap-3p hsa-miR-548ap-5p hsa-miR-548aq-3p hsa-miR-548aq-5p hsa-miR-548ar-3p
hsa-miR-548ar-5p hsa-miR-548as-3p hsa-miR-548as-5p hsa-miR-548at-3p hsa-miR-548at-5p hsa-miR-548au-3p hsa-miR-548au-5p hsa-miR-548av-3p hsa-miR-548av-5p hsa-miR-548aw hsa-miR-548ay-3p hsa-miR-548ay-5p hsa-miR-548az-3p hsa-miR-548az-5p hsa-miR-548b-5p hsa-miR-548ba hsa-miR-548bb-3p hsa-miR-548bb-5p hsa-miR-548c-3p hsa-miR-548c-5p hsa-miR-548d-3p hsa-miR-548d-5p hsa-miR-548e-3p hsa-miR-548e-5p hsa-miR-548f-3p
hsa-miR-548f-5p hsa-miR-548g-3p hsa-miR-548g-5p hsa-miR-548h-3p hsa-miR-548h-5p hsa-miR-548i hsa-miR-548j-3p hsa-miR-548j-5p hsa-miR-548k hsa-miR-548l hsa-miR-548m hsa-miR-548n hsa-miR-548o-3p hsa-miR-548o-5p hsa-miR-548p hsa-miR-548q hsa-miR-548s hsa-miR-548t-3p hsa-miR-548t-5p hsa-miR-548v hsa-miR-548w hsa-miR-548x-3p hsa-miR-548x-5p hsa-miR-548y hsa-miR-548z
hsa-miR-550a-3-5p hsa-miR-550a-5p hsa-miR-550b-2-5p hsa-miR-550b-3p hsa-miR-551b-5p hsa-miR-552-3p hsa-miR-552-5p hsa-miR-555 hsa-miR-556-5p hsa-miR-557 hsa-miR-5571-5p hsa-miR-5579-5p hsa-miR-558 hsa-miR-5580-3p hsa-miR-5581-3p hsa-miR-5582-3p hsa-miR-5586-3p hsa-miR-5587-3p hsa-miR-5587-5p hsa-miR-5588-3p hsa-miR-5588-5p hsa-miR-5589-3p hsa-miR-5589-5p hsa-miR-559 hsa-miR-5590-3p
hsa-miR-561-3p hsa-miR-563 hsa-miR-568 hsa-miR-5680 hsa-miR-5681b hsa-miR-5683 hsa-miR-5685 hsa-miR-5688 hsa-miR-5689 hsa-miR-5690 hsa-miR-5691 hsa-miR-5692a hsa-miR-5692b hsa-miR-5692c hsa-miR-5693 hsa-miR-5694 hsa-miR-5698 hsa-miR-5699-3p hsa-miR-570-3p hsa-miR-570-5p hsa-miR-5702 hsa-miR-5703 hsa-miR-5706 hsa-miR-571 hsa-miR-573
hsa-miR-575 hsa-miR-576-3p hsa-miR-576-5p hsa-miR-577 hsa-miR-578 hsa-miR-5787 hsa-miR-580-3p hsa-miR-582-5p hsa-miR-583 hsa-miR-584-3p hsa-miR-584-5p hsa-miR-585-5p hsa-miR-587 hsa-miR-588 hsa-miR-589-3p hsa-miR-589-5p hsa-miR-590-3p hsa-miR-593-3p hsa-miR-593-5p hsa-miR-597-3p hsa-miR-603 hsa-miR-604 hsa-miR-605-5p hsa-miR-606 hsa-miR-6069
hsa-miR-607 hsa-miR-6071 hsa-miR-6073 hsa-miR-6075 hsa-miR-6076 hsa-miR-6077 hsa-miR-608 hsa-miR-6081 hsa-miR-6085 hsa-miR-6086 hsa-miR-6088 hsa-miR-6089 hsa-miR-609 hsa-miR-612 hsa-miR-6124 hsa-miR-6127 hsa-miR-6128 hsa-miR-6129 hsa-miR-6130 hsa-miR-6131 hsa-miR-6132 hsa-miR-6133 hsa-miR-6134 hsa-miR-615-3p hsa-miR-615-5p
hsa-miR-616-5p hsa-miR-6165 hsa-miR-617 hsa-miR-619-5p hsa-miR-620 hsa-miR-621 hsa-miR-622 hsa-miR-623 hsa-miR-625-5p hsa-miR-627-3p hsa-miR-630 hsa-miR-631 hsa-miR-634 hsa-miR-635 hsa-miR-637 hsa-miR-638 hsa-miR-642a-3p hsa-miR-642a-5p hsa-miR-642b-3p hsa-miR-642b-5p hsa-miR-643 hsa-miR-647 hsa-miR-649 hsa-miR-6499-3p hsa-miR-6499-5p
hsa-miR-650 hsa-miR-6501-5p hsa-miR-6502-5p hsa-miR-6503-3p hsa-miR-6504-3p hsa-miR-6505-3p hsa-miR-6505-5p hsa-miR-6506-5p hsa-miR-6507-3p hsa-miR-6509-5p hsa-miR-651-3p hsa-miR-651-5p hsa-miR-6510-5p hsa-miR-6511a-3p hsa-miR-6511a-5p hsa-miR-6511b-3p hsa-miR-6511b-5p hsa-miR-6512-5p hsa-miR-6513-3p hsa-miR-6513-5p hsa-miR-6514-3p hsa-miR-6515-3p hsa-miR-6515-5p hsa-miR-6516-5p hsa-miR-652-3p
hsa-miR-653-3p hsa-miR-654-5p hsa-miR-655-3p hsa-miR-655-5p hsa-miR-656-5p hsa-miR-657 hsa-miR-658 hsa-miR-660-3p hsa-miR-661 hsa-miR-663a hsa-miR-663b hsa-miR-664a-3p hsa-miR-664a-5p hsa-miR-665 hsa-miR-670-3p hsa-miR-670-5p hsa-miR-6717-5p hsa-miR-6721-5p hsa-miR-6722-3p hsa-miR-6722-5p hsa-miR-6724-5p hsa-miR-6727-3p hsa-miR-6729-3p hsa-miR-6729-5p hsa-miR-6730-3p
hsa-miR-6731-5p hsa-miR-6732-3p hsa-miR-6732-5p hsa-miR-6733-3p hsa-miR-6734-3p hsa-miR-6734-5p hsa-miR-6735-5p hsa-miR-6736-3p hsa-miR-6736-5p hsa-miR-6737-3p hsa-miR-6737-5p hsa-miR-6738-3p hsa-miR-6738-5p hsa-miR-6739-3p hsa-miR-6740-3p hsa-miR-6741-5p hsa-miR-6742-3p hsa-miR-6742-5p hsa-miR-6743-5p hsa-miR-6744-3p hsa-miR-6745 hsa-miR-6747-3p hsa-miR-6747-5p hsa-miR-6748-5p hsa-miR-6749-3p
hsa-miR-6750-3p hsa-miR-6751-3p hsa-miR-6751-5p hsa-miR-6752-3p hsa-miR-6752-5p hsa-miR-6753-5p hsa-miR-6754-3p hsa-miR-6754-5p hsa-miR-6756-3p hsa-miR-6756-5p hsa-miR-6757-3p hsa-miR-6758-5p hsa-miR-6759-5p hsa-miR-6760-5p hsa-miR-6761-3p hsa-miR-6762-3p hsa-miR-6762-5p hsa-miR-6763-5p hsa-miR-6764-3p hsa-miR-6764-5p hsa-miR-6766-3p hsa-miR-6766-5p hsa-miR-6769a-5p hsa-miR-6769b-3p hsa-miR-6769b-5p
hsa-miR-6770-5p hsa-miR-6771-3p hsa-miR-6772-3p hsa-miR-6773-5p hsa-miR-6774-5p hsa-miR-6775-5p hsa-miR-6776-3p hsa-miR-6776-5p hsa-miR-6777-5p hsa-miR-6778-3p hsa-miR-6778-5p hsa-miR-6779-3p hsa-miR-6779-5p hsa-miR-6780a-3p hsa-miR-6780a-5p hsa-miR-6780b-5p hsa-miR-6781-3p hsa-miR-6781-5p hsa-miR-6782-5p hsa-miR-6783-3p hsa-miR-6783-5p hsa-miR-6784-3p hsa-miR-6785-5p hsa-miR-6787-5p hsa-miR-6788-5p
hsa-miR-6789-5p hsa-miR-6791-5p hsa-miR-6793-3p hsa-miR-6794-5p hsa-miR-6795-5p hsa-miR-6796-3p hsa-miR-6796-5p hsa-miR-6797-3p hsa-miR-6797-5p hsa-miR-6798-3p hsa-miR-6798-5p hsa-miR-6799-3p hsa-miR-6799-5p hsa-miR-6800-5p hsa-miR-6802-5p hsa-miR-6803-5p hsa-miR-6804-3p hsa-miR-6804-5p hsa-miR-6805-3p hsa-miR-6805-5p hsa-miR-6807-3p hsa-miR-6808-5p hsa-miR-6809-3p hsa-miR-6809-5p hsa-miR-6810-5p
hsa-miR-6811-3p hsa-miR-6811-5p hsa-miR-6812-3p hsa-miR-6812-5p hsa-miR-6813-3p hsa-miR-6813-5p hsa-miR-6814-5p hsa-miR-6816-5p hsa-miR-6817-3p hsa-miR-6817-5p hsa-miR-6818-3p hsa-miR-6819-3p hsa-miR-6819-5p hsa-miR-6822-3p hsa-miR-6823-3p hsa-miR-6823-5p hsa-miR-6824-3p hsa-miR-6824-5p hsa-miR-6825-5p hsa-miR-6826-3p hsa-miR-6828-3p hsa-miR-6829-5p hsa-miR-6830-3p hsa-miR-6831-5p hsa-miR-6832-3p
hsa-miR-6832-5p hsa-miR-6833-3p hsa-miR-6834-5p hsa-miR-6835-3p hsa-miR-6835-5p hsa-miR-6836-5p hsa-miR-6837-3p hsa-miR-6837-5p hsa-miR-6838-5p hsa-miR-6839-5p hsa-miR-6840-3p hsa-miR-6841-3p hsa-miR-6842-3p hsa-miR-6842-5p hsa-miR-6843-3p hsa-miR-6845-5p hsa-miR-6847-3p hsa-miR-6847-5p hsa-miR-6848-3p hsa-miR-6849-3p hsa-miR-6849-5p hsa-miR-6851-5p hsa-miR-6852-3p hsa-miR-6852-5p hsa-miR-6853-3p
hsa-miR-6855-5p hsa-miR-6856-3p hsa-miR-6856-5p hsa-miR-6858-3p hsa-miR-6859-5p hsa-miR-6860 hsa-miR-6862-3p hsa-miR-6862-5p hsa-miR-6864-3p hsa-miR-6867-3p hsa-miR-6868-3p hsa-miR-6868-5p hsa-miR-6869-5p hsa-miR-6870-5p hsa-miR-6871-5p hsa-miR-6872-3p hsa-miR-6873-3p hsa-miR-6875-3p hsa-miR-6875-5p hsa-miR-6876-5p hsa-miR-6877-3p hsa-miR-6877-5p hsa-miR-6878-3p hsa-miR-6878-5p hsa-miR-6879-5p
hsa-miR-6880-5p hsa-miR-6881-3p hsa-miR-6881-5p hsa-miR-6882-5p hsa-miR-6883-3p hsa-miR-6883-5p hsa-miR-6884-5p hsa-miR-6885-3p hsa-miR-6885-5p hsa-miR-6887-3p hsa-miR-6887-5p hsa-miR-6888-5p hsa-miR-6889-3p hsa-miR-6889-5p hsa-miR-6890-3p hsa-miR-6890-5p hsa-miR-6893-5p hsa-miR-6894-3p hsa-miR-6895-3p hsa-miR-7-1-3p hsa-miR-7-2-3p hsa-miR-7-5p hsa-miR-708-3p hsa-miR-708-5p hsa-miR-7106-3p
hsa-miR-7106-5p hsa-miR-7108-3p hsa-miR-7108-5p hsa-miR-7109-5p hsa-miR-711 hsa-miR-7110-3p hsa-miR-7110-5p hsa-miR-7111-3p hsa-miR-7111-5p hsa-miR-7112-5p hsa-miR-7113-3p hsa-miR-7113-5p hsa-miR-7150 hsa-miR-7151-3p hsa-miR-7152-5p hsa-miR-7153-3p hsa-miR-7153-5p hsa-miR-7154-5p hsa-miR-7155-5p hsa-miR-7156-3p hsa-miR-7157-3p hsa-miR-7157-5p hsa-miR-7158-3p hsa-miR-7159-3p hsa-miR-7160-3p
hsa-miR-7160-5p hsa-miR-7162-3p hsa-miR-7162-5p hsa-miR-744-3p hsa-miR-744-5p hsa-miR-7515 hsa-miR-758-5p hsa-miR-759 hsa-miR-760 hsa-miR-761 hsa-miR-762 hsa-miR-764 hsa-miR-765 hsa-miR-767-3p hsa-miR-769-5p hsa-miR-7702 hsa-miR-7703 hsa-miR-7704 hsa-miR-7843-3p hsa-miR-7843-5p hsa-miR-7844-5p hsa-miR-7845-5p hsa-miR-7846-3p hsa-miR-7847-3p hsa-miR-7850-5p
hsa-miR-7851-3p hsa-miR-7852-3p hsa-miR-7854-3p hsa-miR-7976 hsa-miR-7977 hsa-miR-8052 hsa-miR-8054 hsa-miR-8059 hsa-miR-8060 hsa-miR-8062 hsa-miR-8063 hsa-miR-8071 hsa-miR-8073 hsa-miR-8075 hsa-miR-8076 hsa-miR-8077 hsa-miR-8080 hsa-miR-8082 hsa-miR-8084 hsa-miR-8085 hsa-miR-8087 hsa-miR-8088 hsa-miR-8089 hsa-miR-8485 hsa-miR-873-5p
hsa-miR-874-3p hsa-miR-874-5p hsa-miR-875-3p hsa-miR-877-3p hsa-miR-877-5p hsa-miR-885-5p hsa-miR-887-5p hsa-miR-888-3p hsa-miR-888-5p hsa-miR-889-5p hsa-miR-891a-3p hsa-miR-892a hsa-miR-892b hsa-miR-9-5p hsa-miR-921 hsa-miR-922 hsa-miR-92a-1-5p hsa-miR-92a-2-5p hsa-miR-92a-3p hsa-miR-92b-3p hsa-miR-92b-5p hsa-miR-93-3p hsa-miR-93-5p hsa-miR-935 hsa-miR-937-5p
hsa-miR-939-3p hsa-miR-939-5p hsa-miR-940 hsa-miR-941 hsa-miR-942-3p hsa-miR-944 hsa-miR-95-3p hsa-miR-95-5p hsa-miR-9500 hsa-miR-96-3p hsa-miR-98-3p hsa-miR-98-5p hsa-miR-99a-3p hsa-miR-99a-5p hsa-miR-99b-3p hsa-miR-99b-5p
